# ventricular cardiac muscle tissue morphogenesis (GO:0055010)

Organism: Rattus norvegicus
Source: miEAA, GO Annotations indirect mature

microRNAs (7):
rno-miR-31a-5p rno-miR-27a-3p rno-miR-338-3p rno-miR-27b-3p rno-miR-21-5p rno-miR-293-5p rno-miR-29c-3p
